mitochondrial complex IV deficiency nuclear type 4
Homo sapiens, Rat Genome Database disease ontology annotations

A COX deficiency, benign infantile mitochondrial myopathy that has material basis in homozygous or compound heterozygous mutation in the SCO1 gene on chromosome 17p13.1.

Identifier: DOID:0070493
Synonyms: MC4DN4; SCO1-RELATED CONDITION
Parent terms: is a autosomal recessive disease; is a COX deficiency, benign infantile mitochondrial myopathy
Evidence codes: IAGP association of genotype and phenotype

Genes annotated directly (1):
- SCO1 (synthesis of cytochrome C oxidase 1): IAGP from ClinVar; IAGP from OMIM; IAGP from ClinVar PMID:11013136; 2 more
